# NAC010 binding targets (part 2 of 3)

Organism: Arabidopsis thaliana
Source: Plant Cistrome DAP-seq (O'Malley et al. 2016)
Assay: DAP-seq on PCR-amplified, unmethylated leaf genomic DNA
Peaks: 24361
Target rule: peak summit from 1,000 bp upstream to 200 bp downstream of the gene start

Genes with a peak near their start, continued:
AT5G03440, EMB1687, AT5G48680, FRS3, AT5G56730, AT2G20390, AT1G55830, AT4G15690, AT5G55840, AT4G17560, AT5G37540, U6-1, AT1G53120, AT5G09430, AT5G02870, ZPR4, AT3G03773, AT5G10210, AGL55, AT3G52155, OBP2, XTH17, AT5G28190, AT2G24360, AT1G55290,
AT2G26240, AT1G49900, IMPA-7, POLD4, DAZ2, AT2G19230, AT5G67620, AT1G53640, STE14A, AT1G72230, AT5G32440, AT3G02510, AT1G08760, ELF9, HAC2, RAP2.4, ABCA8, MLO14, SNL1, MGP4, AT2G03200, AT3G45460, AT5G24710, AT5G53592, AT5G18220,
AT1G65550, AT1G69485, AT5G51900, HR4, AT1G18760, UXS3, AT1G13820, AT1G22480, AT3G06750, SMT3, AT5G20160, AT1G67210, AT3G45965, GRP9, AT2G47680, AT2G38580, CSLB03, MLP168, PRN, TSO2, AT1G30760, AT4G29950, PFK7, AT2G34540, AT1G17030,
AT4G18690, AT3G49668, AT4G18501, PRX52, AT2G20720, AT5G36260, AT5G61880, AT3G60805, AT5G37340, AT1G53010, AT4G16008, MAP1D, AT1G77170, AT3G28900, RBL6, AT1G06580, AT2G20380, CCL, AT4G26460, AT5G05790, MS2, C/VIF2, AT5G14980, RALFL5, AT1G10586,
NF-YA8, CRL, EMB3113, AT2G43120, GEK1, ELP6, GSTU18, GSNAP, AT5G39480, AT5G44582, AT5G55150, AT1G10770, AT5G52490, PRXCA, HBT, AT1G26795, AT4G21300, AT5G53920, AT3G22600, VDD, AT3G30580, CAO, AT3G45480, EMB2271, GAD5,
XIJ, bZIP68, AT5G42203, AT1G48510, AT1G16940, AT1G10490, AT1G14688, AT2G21045, AT1G21780, AT4G38090, AT4G22720, AT4G28405, AT4G33500, AT1G76360, AT5G46013, AT3G10585, ACL, AT1G03070, AT2G34585, AT5G45540, AT3G22180, AT3G42180, HCF106, AT1G58225, DYW1,
AT2G36200, AT3G61947, AT2G27790, AT2G20515, AT1G54230, AT1G52618, AT2G03913, AT2G19310, AT4G33420, AT3G26080, AT4G17800, LGO, RHC2A, EXPA2, REP, UMAMIT17, AT5G57760, AT4G01090, AT3G55700, SNC1, AT1G57590, AT5G59110, WRKY28, PHT1;9, AT1G64600,
AT2G22942, AT5G18650, sks14, AT5G18750, GME, AT2G29800, AT2G36630, AT3G05150, AT5G56570, LGT8, AT1G05210, G18F, UGE3, AT4G14530, AT5G44950, RAC2, AT1G19835, AT3G56480, PRA8, IDH-V, AT2G30380, AT4G39580, AT5G11700, AT5G20940, AT3G01030,
AT3G57790, CAT5, PRK5, AT4G38900, AT4G03200, AT3G14970, AT5G43450, SIS3, AtS40-3, AT3G13227, AT2G25670, AT3G55940, AT5G35400, AT1G62790, AT3G29034, AT2G33000, AT5G52930, AT3G08490, AT5G60330, AT1G69520, MYB117, RPSAb, AT4G31360, SRD2, AT1G03960,
AT1G72760, TDX, 5PTASE11, AT1G07460, HSP60-2, AT2G35430, AT3G45220, AT4G00600, AT3G48220, AT1G05990, CYCD3;3, AT2G35470, AT2G10340, ABCG15, AT5G59616, AT3G51250, CLE1, AT4G19050, MNS3, ERD14, NIT4, AT4G27930, AT3G04150, AT1G22065, NF-YC5,
HCF173, RABA1g, MIR166g, SKIP1, AT1G37000, TRP1, AT2G25300, AT4G26370, AT2G18180, AT1G74610, EXPA11, AT1G56140, AT1G65780, GALS2, AT3G07070, AT1G02965, AT3G15520, AT1G20500, AT1G26320, TRFL5, AT1G80530, OASA2, AT3G17410, AT2G35733, ARFB1A,
APG8H, AT4G24590, AT1G79390, AT5G58610, AT4G18970, MC9, mMDH2, AT1G78940, SOS2, AT2G27140, AT5G01150, DBR1, AT1G29250, AT1G13480, AT4G31330, IAA10, AT1G72240, AT5G16720, GSK1, AT3G09540, AT4G15240, AT2G39855, AT1G68820, AT5G40530, PDK1,
XPO1A, AT3G28540, BAP1, ARO1, AT3G20200, AT2G16210, AT3G07080, CID6, AT1G67700, GLYI4, AT5G59240, AT1G75720, AT3G12420, SCL8, AT3G43402, EC1.4, AT3G20680, TPS02, AT1G11030, GGT2, AT1G10690, AT2G33200, AT3G27630, AT3G45500, IAA29,
AT2G34930, CXIP2, AT3G25200, AT5G17950, AT4G18900, AT1G23050, AT2G24330, AT1G17160, AT4G01230, HTR11, RABG3B, AE7, AT1G74360, AT1G42120, MYB83, RLP26, AT5G02385, TPR6, CAD5, AT1G49560, AT5G63270, HAI3, HSP60-3A, CLPS5, AT1G10800,
AT1G76600, AT5G14410, DRP4A, AT1G64255, AT1G22570, FEY, NdhN, AT4G35335, AT1G60750, CLPP5, CLT1, WRKY22, AT4G29240, AT3G20430, AT2G43930, AT5G08090, AT3G06142, FRA1, MAK10, TON1A, AT3G61320, AT1G27050, AT1G23880, PNT1, EMB2719,
AT1G52450, AT1G10610, FUM2, TBL43, AT3G61300, AT2G22420, AT1G49870, AT5G17040, AT4G30670, ERD9, AT3G59080, JAZ7, AT5G63390, KRP6, CASP1, AT3G52350, AT2G43890, AT2G46940, AT5G25320, FLS5, HDA2, AT5G10620, NVL, U2.2, AT5G14330,
AT5G61800, AT1G78780, AT5G53880, AT2G23400, SAC3A, CESA5, AT3G17530, AT2G24400, AT4G21010, AT5G37160, AT3G21670, AT3G13030, AT4G16030, AT1G13485, AT4G36791, GPCR, emb2170, AT4G37850, AT1G70080, AT5G60270, AT1G20110, AT3G09035, PUX2, AT3G15700, UNE1,
AT5G56120, AT1G29520, AKRP, AT3G27050, MIOX2, AT1G13920, VPS24.1, ILA, RSL2, AT5G55770, AT1G28150, AT5G42070, AT5G13610, PLT2, AT2G45100, AT2G44760, AT2G25565, AT1G28610, AT3G20760, SMP1, AT4G39290, AT1G03260, MEE27, AT3G54450, AT5G38380,
AT2G30220, AT3G52950, AT5G51680, AT1G27700, AT4G29580, AT5G01215, AT3G46360, AT4G24050, GAUT12, AT3G45400, AT1G73320, AT1G13930, AT5G24050, AT3G20690, AT5G12236, AT1G03440, SEF, AT3G11740, AT5G16870, IRX6, AT1G05220, TPS04, AT2G42710, SPL1, PNC1,
CRF12, QWRF9, PARP1, AT3G07570, AT4G29980, UBC36, AT5G52770, AT2G39790, AT2G36670, GAPCP-2, AT1G59660, SCP2, AT1G73710, AT2G44390, GRF4, AT4G11655, MAP65-8, AT1G30050, AT3G58420, AT1G35220, AT1G28700, AT3G58400, AT5G38620, AT5G27300, AT5G47000,
CASP4, AT3G57540, TBL14, AT1G30130, ABCB1, AT5G53640, AT5G11900, AT3G51632, HAK5, IPP2, AT1G31520, AT4G15030, AT1G18900, AT5G04830, AT3G25270, AT5G04700, FAB1B, AT4G36470, AT1G21528, AT5G16300, AT1G57565, AT5G61890, AT3G09960, AT3G09010, AT5G12010,
CCD7, AT1G49110, AT3G57970, AT1G30750, AT2G21630, AT3G22210, AT5G10660, AT2G29300, PUB15, APO3, AT4G17713, AT2G18670, AT1G71940, AT1G67455, AT4G28370, AT2G02890, AT5G07160, IQD26, ABCI19, AT2G24320, AT5G16210, AT3G05937, CML30, CYP702A3, AT2G26440,
GLA1, AT3G06545, OPR1, GIF2, AT2G24645, ERF53, AT4G12060, AT5G59055, AKR4C11, AT2G27630, AT3G49970, AT3G54000, AT3G44760, AT1G47265, AT1G52910, ABCG18, SLAH2, AT3G20160, AT5G01720, MC2, DHS2, MBD4, AT2G37160, AT1G19040, AT2G43960,
AT3G21400, AT3G21610, ARCK1, WRR4, AT1G77650, SKU5, BG3, AT3G09130, AT5G15110, AT2G03570, AT1G03510, ABCA11, ATMAK3, AT3G55920, AT1G03270, SRO3, AT1G62690, AT5G60080, GSTU1, SK7, AT4G11560, AT4G28150, AT2G29679, AT5G15022, CW7,
MORF1, AT3G53980, AT3G24100, AT2G37470, AT4G29420, AT2G25830, BRG3, AT1G30280, RHS19, AIG1, RECA1, BT2, ARFD1A, AT5G23400, AT4G31180, AT5G48750, APC7, AT4G09860, AT5G63690, HOG1, CDC25, LCV2, AT1G22270, AT5G66580, AT3G54120,
AT2G41473, ISA3, AT2G13840, CRK15, AT1G63522, PEP7, AT4G24290, AT1G72140, AT1G74330, AT2G29290, AT5G63370, ASG8, AT3G53650, HSP60, AT4G14226, PUP14, HT1, IQD10, AT1G23160, AT2G28315, RAB8, AT3G48275, AT5G55270, AT5G24040, CRK16,
AT4G22592, AT3G46070, AT1G51035, AT4G17790, AT3G57450, AT5G56560, AT3G51670, AT5G60290, AT1G15230, AT2G12646, AT3G60075, TOM5, IMPA-9, AT5G28180, AT3G02370, AT1G47280, AT4G05170, AT2G21300, AT4G03610, MEE11, AT2G02690, AT5G23908, AT4G32440, AT3G55760, AT5G38720,
TBL10, AT2G34224, RLP54, AT4G35263, AT3G02430, AT5G28780, AT1G68526, AT1G80220, NAC062, AT5G25475, CRF3, CYP78A6, ATCSLA15, AT1G75090, BPS3, AT5G15240, JAZ8, AT5G66970, FAP1, AT4G35670, AT3G20220, AT5G33399, KICP-02, NAGK, DIR6,
AT1G70870, AT2G27402, AT3G50400, AT4G33490, RKF2, GAUT2, NAC103, AT5G51470, AT3G62097, AT1G50670, AT1G52860, AT5G49320, PLA2-GAMMA, AT2G34123, CYP705A13, AT3G17680, SDH4, TGA7, AT5G39365, AT2G29930, AT4G08520, AT5G04020, AT2G21250, AT5G42490, nMAT1,
AT2G26850, AT1G19390, FAF1, AT5G48440, AT3G23175, AT5G60335, AT1G72460, AT1G52220, AT5G33390, sks15, cPT9, QKY, COAD, AT1G06710, YSL2, AT5G55893, AT2G31550, AT1G68862, AT1G74545, PIMT2, MIR778, AT5G18490, PERK4, AT1G51860, AT5G40275,
AT1G29700, AT2G40085, AT1G63010, AT1G53060, AT2G37050, AT1G21320, AT2G43500, NIC3, AT2G02660, AT2G45040, ILR1, AT1G11640, LCL1, AT4G33170, RR18, AT2G44330, AT1G73850, AT2G35490, ABI5, AT1G32600, AT1G56045, WAKL5, AT3G04560, AT4G19570, AT2G29220,
AT2G32030, MLP329, EBS5, ABCI16, AT5G12150, JASON, TUB8, ABCA6, AT1G51400, HB16, AT4G04790, AT4G34090, AT1G06265, AT4G40085, CBL, AT4G31615, ROPGEF10, AT1G65110, ENODL4, AT5G67460, AT5G48500, AT1G71140, JMJ14, AT4G14615, AT4G16095,
AT2G30550, AT1G07870, PGL2, AT2G38823, AT3G28580, AT3G25430, AT3G55050, HON4, AT1G64890, UBC33, FED A, AT3G18670, AT1G54520, AT4G01535, GDPD2, AT2G37660, AT2G23820, AT5G42050, AT3G24255, SEC15A, MYC2, AT5G20260, BRL3, BRIZ2, AT2G05294,
TRM82, AT3G44780, AT5G54420, AT1G30670, AT3G57210, AT1G49980, AT1G22630, AT5G52780, TPPG, AT3G59510, AT2G20921, AT3G61678, AT2G01870, AT2G20625, AT3G20015, AT2G32820, AT2G47390, CAD9, AT2G17972, AT4G39955, CEP3, AT5G38396, AT2G39725, CYP707A2, AT5G49690,
RR16, CPA, AT4G30020, AT5G27120, AT3G49150, PMH1, CAM8, PPR336, LSF1, SSL1, AT2G17360, EDE1, AT1G02300, IQD6, AT3G01472, AT1G01630, AT2G26470, TRFL10, PGM, AT4G32390, WRKY75, VIK, AT5G16090, AT1G80320, AT4G08176,
AT1G73120, AT4G09440, AT1G65120, CIP1, AT4G24140, SKIP3, RTM3, AT2G43250, LCR76, AT5G65750, AT2G41360, AT2G34670, AT4G08760, AT1G30170, ARI10, SR34a, AT3G56810, AT1G58122, AT2G39170, AT5G56040, AT3G53400, DNF, TEM1, AT4G16190, AT2G38100,
VHA-E3, AT1G72800, AT1G16290, EP1, AT5G44375, PAT1, GSTU9, AT2G32295, CLC2, AT1G03660, RPA32B, AT1G05720, AT4G19500, AT1G64050, AT2G33796, AT3G23360, AT5G35660, CDG1, AT3G48880, AIRP1, AT1G67680, CFIM-25, AT3G53870, AT1G33440, SAUR63,
ABCB3, AT4G28160, sks8, AT2G01023, AGL6, PKS2, RALFL19, AT1G55220, AT1G73090, ENO1, BAM7, AT2G38660, HA5, RANGAP2, AT3G49310, PSAL, AT3G09405, OTP85, AT4G22380, AT5G64090, OVA4, AT5G60945, ORP1A, AT3G09570, AT4G26055,
AT5G17130, AT4G29680, AT3G45390, AT4G26480, AT1G45238, AT5G28520, AT1G51720, AT4G37860, AT5G57200, AT5G05230, CYP71B23, AT1G24220, AT3G53810, APD4, UBP1A, LHCB5, AT1G30475, AT3G60070, AT1G51920, LON4, RH39, SAUR20, ARF16, AT3G22850, AT1G32140,
AT2G42930, IAR3, AT5G19640, AT1G79030, AT5G09390, AT5G64480, AT4G02220, AT4G30310, AT2G37100, ADF2, AT4G03290, XND1, AT3G05905, AT1G08910, MIR472, AT3G15770, RS2Z32, AT1G32920, AT3G49720, XF1, AT5G44065, AT2G01210, HB26, AT1G59860, AT1G02570,
AT2G39851, AT3G06920, CcdA, RLP23, AT3G11590, AT3G02590, AT1G69470, AT4G13965, AT4G00752, UBC23, PDV2, AT4G10507, AUR3, AT1G09920, AT4G17612, AT2G42247, PAP22, AT1G30473, AT1G51120, AT1G53366, AT5G57970, AT5G55508, AT2G34290, AT1G60095, AT1G69170,
AT2G10260, AT5G02960, AT4G37710, GALS1, GGPS2, AT1G33750, AT1G71910, DEG5, TBL42, MAMI, AT1G61610, AT1G56310, AT5G56369, AT5G43140, AT4G11750, AT3G17780, AT5G24870, AT3G60470, RAD51, ARO3, GulLO6, AT4G16930, AT3G53965, AT3G50210, AT2G29790,
MMH-1, XTR6, PSD2, GRF8, AT4G23882, AT2G05430, PP2-B11, AT5G55856, PSAH2, AT3G43623, AT1G18871, CIPK13, UGT73B4, FRD3, AT4G24310, AT5G05480, AT5G23405, AT4G39050, AT1G61900, SAP7, AT5G51840, AT3G02900, AT4G28330, PBA1, AT2G29510,
AT4G22820, AT1G68950, AT3G45320, AT5G60750, ANAC087, AT2G22821, AT1G76460, AT5G03970, AT2G46670, AT1G30640, CES101, AT4G19045, AT4G29030, PAH1, ASL1, AT1G64235, NET3C, NFD3, PHS1, PDE247, ERH3, AT1G21695, AT1G26650, AT1G13030, TBL19,
AT3G10526, AT4G11410, RTFL8, AT2G46190, DI21, AT5G35370, AT1G17790, AT2G30505, AT3G57020, AT3G19390, AT3G25240, SUP, AT4G25890, AT5G49600, AT1G43760, AT1G29120, AT5G35050, RANGAP1, AT3G16990, AT5G55650, RPT5B, XTH16, AT1G28630, Cand8, AT5G58840,
AT1G11960, AT1G75670, AT1G66180, AT5G13225, AT3G04750, AT3G14595, AT1G67000, AT5G11830, AT2G26050, SAUR21, STP4, AT1G07750, NF-YB4, AT4G34170, AT5G18420, AT5G01260, GAMT1, UGT74D1, ARO4, AT2G10450, AT3G44755, AT5G35180, IQD30, AT5G37610, AT1G47400,
AT1G26430, AT3G49840, DUO3, AT4G13220, AT4G10050, AT1G71070, FRL1, AT1G69360, AT2G19910, AT1G08040, AT4G00610, CXIP4, CYCP4;1, AT1G68552, RR20, ALDH3H1, GGH3, SAR3, ATAB2, AT2G23830, AT5G37240, AT2G29263, AT5G52990, AT1G04910, AT3G45230,
AT1G66860, AT1G14260, ARLA1D, AT3G63380, AT1G52390, AT5G39940, AT5G37860, AT5G04045, AT3G24450, AT1G50120, FACT, THH1, AT1G26550, AT3G60560, MIR416, PRA1.B6, AT4G28290, MIR164a, AT4G16830, AT1G01390, AT3G12977, AT5G04730, AT1G36070, AT5G19060, AT5G23390,
AT3G09510, MEE8, AT1G19530, AT4G18180, AT2G40802, AT4G02950, AT2G47710, AT1G23350, AT1G01453, AT4G21260, AT1G48195, AT1G29100, AT3G01800, CERK1, AT1G77890, AT1G61590, AT2G36780, CAF2, SCO1, AT1G56270, AT2G34360, AT1G62450, AT2G48130, AT1G13160, BGLU9,
EXPB1, AT1G12130, NAC071, AT1G70550, AT4G04680, AT1G77230, Kin3, AT5G23535, HIPL2, AT1G51560, AT5G13250, AT4G22754, TET13, AT5G23850, AT1G11330, AT5G23330, PELPK2, HB30, AT3G15040, AT1G12855, GC4, AT3G54060, AT2G31920, LCR51, AT4G23103,
AT4G37920, U49.1, GATL5, SK6, RPS5B, AT1G67820, CESA4, AT4G32800, PDLP8, AT5G64910, AT3G51265, COBL7, LUL4, AT3G10060, AT1G21395, TOM22-I, SPPL1, AT3G57680, ENODL8, AT3G13800, AT4G34930, AT3G11773, AT1G13570, iqd33, AT1G35430,
AT2G42190, AT1G50790, RPD1, GER1, LUL2, HB23, AT4G30840, PP2-B8, AT1G54550, AT3G21310, AT3G45740, HB-2, AT3G43430, AT1G30910, GR1, AT5G13360, AT2G31390, RLK4, AT4G39404, CSTF64, CSLB02, AT5G25340, AT3G54804, AT3G51760, GATA1,
AT3G45830, AT5G17510, AT1G54720, UVR3, AT5G38905, AT5G46105, AT3G29230, ABCA7, RGLG4, AT2G31930, CYP705A2, AT3G32905, AT4G26170, AT5G60150, AT5G22400, AT2G31725, LOS4, AT3G28695, NRPD7, AT3G62630, RIC5, AT5G44550, AT3G45190, AT1G35340, AT1G74620,
AT2G45990, CYP705A28, AT1G67855, PUM24, AT4G20000, AT3G22730, AT1G70949, ESP, AT1G23040, AT1G05070, AT1G61880, AT2G24620, AT2G20320, AT5G26250, AT5G05510, CYP89A3, ATL8, AT5G25840, AT5G22870, MRH6, AT3G60520, AT5G13350, AT4G33900, AT3G25640, AT1G33500,
AT1G30060, UBQ10, AT5G49555, PRA1.B4, AOX2, AT1G49650, AT4G19130, FY, AT1G73110, AT2G24510, AT1G22420, AT4G25580, AT1G58037, AT5G54130, MKK7, AT3G61755, AT2G28105, UCP3, LpxB, P1R1, CP1, AT5G60320, AT1G47680, HVA22J, AT4G39020,
AT3G09800, AT4G19370, AT2G17020, ABIL1, AT5G12920, AT3G25590, PEI1, CYC1BAT, AT1G51430, AT3G56350, emb2004, AT5G11710, AT4G22160, AT5G03905, AT1G75260, AT2G14635, OZF2, AT3G23350, AT2G22650, ISA1, AT5G43660, AT1G04340, AT1G61165, AT3G24260, NRAMP2,
AT1G09150, PHYD, OXS3, AT2G39650, TY1, PDF2, AT1G01150, GSTU22, AT1G30920, AT1G69890, AT1G13200, PLIM2b, AT4G29560, AT5G22700, AT1G68850, SPL4, AT2G37150, AT5G38850, AT4G24170, ADG1, CYP71A19, AT5G16330, EMB175, AT5G10980, AUR1,
AT1G57760, AT1G72420, BAM6, ICE1, AT3G26490, AT4G37250, PTAC3, AT1G78720, AT3G21330, AT2G33780, AT1G64330, LHY, AT1G64563, AT1G26410, AT4G22960, AT3G43950, CYP76G1, AT3G47540, GATA16, AT3G02930, AT1G60640, BG5, AT2G02410, AT1G03100, AT4G30350,
CTEXP, ROP1, SBH2, AT3G42630, NUDT11, AT5G37140, AT4G02540, AT2G31560, AT1G16650, AT1G16260, FAR6, AT3G17800, AT3G17890, LCR19, SOS1, AT5G28052, AtVEX1, RPL3B, PRP39, AT5G28781, NSN1, AT5G09840, CYP96A8, AT1G16858, ZAT7,
AT5G58390, AT3G24610, AT1G04290, AT4G38060, AT3G28610, NTMC2T6.2, XTH11, AT2G18193, AT3G58877, AT5G42510, FRS12, scpl4, AT1G19340, AT3G50290, AT1G69480, ATG18C, PMT2, AT1G32740, AT3G05746, AT5G57060, SMO2-1, AT4G04601, XIE, MEE49, AT2G38350,
AT3G13525, AT1G34220, AT1G72340, AT5G01140, AT5G46460, AT4G22990, AT3G11250, BZIP49, AT1G10780, AT1G12938, AT5G39220, UBP25, AT5G60070, PIR121, AT2G32320, AT4G11860, AT1G11860, AT3G07195, AT2G44030, AT1G55625, MIR402, AT5G49050, AT3G50790, AT1G28580, AT3G44240,
AT3G07890, AT3G02820, AT3G59630, WEE1, AT3G07530, AT4G22110, AT1G14950, AT3G56260, AT3G45880, scpl29, AT3G47400, GASA6, KCR2, AT5G20970, DL1, AT4G38810, AT1G74490, AT1G56085, AT5G14730, AT3G49300, AT3G48960, LOV1, AT1G53200, AT1G51900, RIC3,
MES7, AT2G15710, PGSIP1, AT1G18360, MIR391, AT5G01390, AT1G36990, AT1G59690, AT4G18820, ATCSLA09, AT1G72010, AT3G12860, XXT3, AT5G02980, AT1G49280, AT1G16180, AT3G20460, PER4, NAC057, AT5G61240, AT1G22430, CYCD3;2, AT1G31960, AT2G35120, AT4G25740,
UMAMIT28, AT4G34420, AT3G10980, AT1G36922, KCS19, MYB69, AT3G05193, AT2G32520, JAG, AT1G77370, AT1G55760, NBP35, AT5G39730, AT5G11412, HTA10, cPT5, CNGC9, AT2G34030, BME3, ACD1, HLS1, AT5G26114, ATMAP65-6, AT3G10930, AT4G23510,
AT1G60380, CNGC16, AT2G21510, AT2G29020, AT4G25980, MGD1, DRT101, RAD23C, NCED9, AT5G55450, EIL2, ILL5, PEX7, AT4G00234, AT4G14190, CYCA3;3, CYP703A2, AT1G53233, AT3G62850, SCPL51, CHX21, RRP45a, AT5G44565, AT3G02468, GRP3S,
AT2G26610, AT1G23500, AT1G75900, AT1G59950, SAUR27, AT4G24110, AT2G34820, AT1G64360, PSAE-2, RIBA2, AT5G67540, LP1, AT1G48970, EIF4B2, AT4G16050, AT1G54770, SYP52, APG10, AT1G48780, AT3G58660, AT2G34230, AT5G05795, AT3G18620, AT2G45530, AT3G30845,
AT5G51150, AT5G54930, CYP72A8, AT4G18660, AT1G58120, AT2G31018, AT1G68940, GXMT1, AT1G46912, ASY3, AT1G07615, AT5G59250, AT1G16830, AT3G03460, AT3G13770, AT4G16330, AT1G50830, AT5G59385, AT4G09432, AT-HSFA5, AT1G65140, AT3G12430, AT2G24395, AT5G42740, AT1G66190,
AT3G28830, AT2G05370, AT5G38000, AT2G19120, AT1G23710, ENDO5, ACA10, TSB1, AT1G70650, AT1G06923, AT5G66050, AT3G21650, AT5G04980, DREB2C, AT5G49860, NP1, AT3G51580, AT2G02400, AT4G08640, AT1G10530, AT1G14210, AT5G24316, AT3G25577, ALMT1, AT1G18460,
AT1G16560, AT1G23052, AT1G02670, BCS1, OCT1, AT1G49350, GSTF12, AT5G27810, SK21, AT4G00780, AT5G05070, CYSC1, AT4G01703, TUB4, LBD26, AT3G05260, AT1G18470, AT1G74830, CPK26, AT2G33650, AT4G39900, AT2G41150, AT3G52240, AT3G58220, AT1G50220,
AT3G18950, AT2G25520, AT5G61370, TRANS11, AT2G04380, AT5G65570, AT1G62520, AT5G44400, ROPGEF7, AT5G06790, AT4G28460, AT4G30660, AT5G02830, UGT71C3, PHOS32, GILP, COPT3, AT2G21760, AT5G49990, AT5G20165, AT1G02290, AT1G80810, AT2G19630, SHM6, UMAMIT37,
AT1G23250, AT1G16225, SDG16, AT2G21820, LOG5, AT3G30705, AT3G52630, AT2G31410, AT1G62870, ENODL15, AT2G46375, MBF1A, ORC4, AT1G53705, AT5G11850, AtPOT1a, NADP-ME3, AT5G02530, AT3G15111, AT3G24850, AT5G14290, AT1G19980, SULTR4;1, AT5G41050, AT4G01700,
AT1G10330, AT4G29710, AT2G17305, AT3G46930, ROPGEF5, AT2G23690, MPPBETA, AT1G80150, AT4G14930, AT5G20060, ERL2, AT1G62935, emb1974, GRF1, AT4G04690, GRP16, AT2G07440, AT5G25550, AT1G34047, AT2G29452, AT1G78550, AT2G28870, COBL11, emb2731, NRT1.7,
AT3G25550, AT5G08391, AT3G24840, AT5G24879, NPR4, AT5G14890, AT4G01355, AT5G50230, MC5, SYTD, PIL2, CID7, AT1G50690, DET2, AT2G33430, FIP2, AT1G11850, CHLI1, UBC29, AT3G46720, ATCS, AT3G22620, BPM3, AT3G47610, AT1G50870,
GSTF7, AT3G60760, HA4, AT5G41550, AT2G42320, AT3G63290, OFP17, AT3G26910, AT3G22440, ATLP-1, AT5G66815, CYP709B2, AT3G24093, AT5G52880, AT3G60090, MGP, AT2G03380, AT2G18340, AT1G22850, ADR1-L2, UGT76C1, AT1G21470, AT3G17900, AT2G18860, RFL1,
AT2G45010, AT5G54970, AT3G14395, UMAMIT36, AT1G34095, AT3G62310, AT1G49730, AT5G18780, AT1G23510, SFC, AT4G24760, AT3G60800, AT1G01890, AT5G59680, SIP2;1, AT3G17380, AT5G16285, NRPD1A, AT1G23270, CRR4, ERF8, AT4G38825, AT3G13820, AHP2, CSLA07,
TOPP3, ABCG17, AT4G15955, AT2G15880, MIR447c, AT1G52870, ULT2, AT2G07000, AT1G78040, HRS1, AT5G27230, ERA1, AT5G12980, AT5G53230, GCP2, AT1G09060, AT5G22545, AT3G02125, BCAT3, BLT, RSL1, CLT3, AT4G02325, PDF1.4, AT2G16880,
AT5G20856, AT4G10300, AT1G68730, ATE2, CRK12, AT1G51340, DCF, AT2G19582, AT1G50630, AT1G34030, AT4G34660, AT1G73660, PAA2, sks7, AT5G03900, FLA11, HCD1, AT1G35183, AT4G12115, AT4G36530, AT5G59610, AT5G44960, AT3G13680, G3Pp2, AT2G29670,
AT1G68568, AT5G08660, TAF13, AK3, AT5G01740, AT5G22020, AT5G18320, AT2G41830, AT5G53895, FUT2, AT1G55800, AT2G25482, AT5G40690, MSRB3, ERCC1, PDE345, AT1G48230, AT1G26730, PGY1, PUM22, AT5G61950, AT-IE, KCS18, GOX3, AT2G48075,
AT1G64020, AT1G73240, SAG101, NAC017, AT3G22770, BGAL17, AT1G51200, AT4G21366, AT3G15860, AT5G46530, AT5G25040, AT4G39795, PRMT10, AT5G42850, AT1G43610, AT1G68140, AT5G49350, AT2G29040, AT1G16860, ATFP8, WRKY55, CRK7, LAP6, BBX17, AT3G12850,
AT3G03852, AT3G02280, AT5G22390, AT5G14460, AT5G10740, TON1B, LEP, AT2G29500, BGAL12, EXT-like, AT2G39320, ML3, AT5G18090, AT5G59060, MPPalpha, AT5G20080, AT5G39470, VIM4, AT1G57550, AT3G50690, PMI2, AT5G66710, AT3G01190, AT5G18380, PDLP7,
AT1G78830, AT3G23255, AT1G66810, SHN1, CSLG1, AT1G78750, AT5G59450, AT4G10596, AT3G10680, GOX2, AT3G45310, RTFL10, AT4G34780, GSTU16, AT4G22513, AT3G54250, HMA2, AT2G30270, AT1G75550, AT2G30840, FAP3, AT3G50800, AT3G09950, AT1G18960, AT1G67190,
AT5G45310, AT1G75870, APK2A, CI51, KLCR1, AT5G10950, MIR822, AT3G56410, MTP11, AT1G01730, MYB64, AT1G67238, AT1G12990, AT1G50080, AT2G44360, AT1G56100, AT4G10510, RTFL19, AT1G26680, AT4G10925, AT5G37920, ABCF4, EMF1, AT3G25290, RPN1B,
AT4G33230, CSLD1, NUC-L1, AT5G49640, ALDH3I1, RALFL34, AT4G38870, IAA18, AT1G19370, PDF1.2c, BGAL9, PR-1-LIKE, KINESIN-13A, AT1G52820, ATAUX2-11, AT1G11920, LPAT3, AT1G20540, AT1G32470, ChiC, CCMH, AT1G20750, LOX1, LrgB, CYTC-2,
AT1G53785, AT1G28410, AT1G22200, APRR8, AT3G01450, AT2G23390, AT4G13100, AT5G17930, AT5G53900, AT5G10200, AT5G45020, AT3G14560, AT3G62120, AOC1, AT3G58210, AT4G03120, RBL, AT5G24355, AT2G41610, AGP14, AT3G48210, AT1G13410, AT1G69572, AT5G21222, AT5G20181,
AT4G12731, AT3G02790, AT3G61035, AT1G75600, AT3G54880, AT1G35350, AT5G59410, AT1G13990, AT4G10320, AT3G17370, CYP89A7, AT4G05497, AT5G57670, AT5G02000, BKI1, PMH2, AT3G43250, CRK36, POLGAMMA1, AT5G11340, AT3G15180, DRL1, UBP18, AT3G26430, AT1G65130,
AT1G55675, AT5G53960, AT4G13440, VLN5, AT2G21360, AT5G61190, AT4G29450, AT3G08680, RTFL22, SPS3F, AT4G15670, AT4G08730, AT3G41768, AT5G51740, CCP2, AMT1;5, AT3G27770, AT1G01980, HVA22B, AT1G64107, CKB3, iqd9, MES10, AT3G14710, AT3G16680,
WRKY64, AT2G22795, AT4G19180, AT2G39260, AT2G25990, AT3G45210, AT1G33350, AT3G01360, AT5G37420, AT3G29431, PDE327, TBP1, AT1G63130, FDM4, AT1G66930, FUT6, AT4G19720, GlcNAc1pUT2, AT5G55290, AT1G50470, LCR36, FKBP12, GLYI8, AT1G52110, ATP3,
AT5G55980, AT2G21080, AT3G52460, AT5G57770, GSL09, AT1G02770, AT5G46090, AT5G22660, AT1G65070, AT4G39235, AT1G28280, AT5G53410, WAK3, AT5G64220, AT2G17710, AT5G47890, CAP1, AT5G28320, AT4G13190, AT4G29905, AT5G16420, AT4G00560, NAP7, AT3G11350, BGAL8

Family: NAC
Product: NAC domain containing protein 10
GEO sample: GSM1925599
